Organism: Homo sapiens
Source: Harmonizome dataset GAD Gene-Disease Associations
Set type: disease
Association: gene-disease associations curated from genetic association studies
Measurement: genetic association by data aggregation from genome-wide association and other genetic association studies

Genes (26):
MTHFR F5 CD209 IL10 TLR4 F2 TNFSF15 CNR1 IL1B PPARG DRD2 ITPA SLC11A1 ABCC4 HLA-DRB1 NR3C1 STAT4 TGFB1 PTPN22 ACE NOD2 HMOX1 TPMT ABCB1 TNF
LTA

Gene list: chronic ulcerative colitis; colitis, ulcerative; crohn disease; crohn's disease
disease cluster belonging to disease group immune (Genetic Association Database)
